# cellular response to glycine

Organism: Mus musculus
Source: Gene Ontology annotations
Aspect: biological process
Evidence codes: IEA electronic annotation; ISO sequence orthology

Any process that results in a change in state or activity of a cell (in terms of movement, secretion, enzyme production, gene expression, etc.) as a result of a glycine stimulus.

Genes annotated directly (4):
- Gria2 (glutamate receptor, ionotropic, AMPA2 (alpha 2)): involved in, ISO
- Agap2 (ArfGAP with GTPase domain, ankyrin repeat and PH domain 2): involved in, ISO; IEA
- Fyn (Fyn proto-oncogene, Src family tyrosine kinase): involved in, ISO; IEA
- Grin3b (glutamate receptor, ionotropic, NMDA3B): involved in, ISO

Identifier: GO:1905430
Synonyms: cellular response to aminoacetic acid; cellular response to aminoethanoic acid; cellular response to Gly; cellular response to glycin
Parent terms: is a cellular response to amino acid stimulus; is a cellular response to nitrogen compound; is a cellular response to oxygen-containing compound; is a response to glycine
